# embryonic development variant

Organism: Caenorhabditis elegans
Source: WormEnrichr library Phenotype GeneRIF Predicted zscore
Set type: genes predicted for the term from their co-expression with genes already linked to it

Genes (200):
C35E7.5 F36D3.1 nrde-3 C08F1.10 C40A11.2 C08B11.9 mis-12 C05D9.7 swsn-7 icp-1 Y4C6B.1 ekl-4 mig-14 F12F6.1 C06E1.1 snfc-5 dpff-1 F33E2.5 lsy-2 dscc-1 kbp-2 nono-1 cec-5 sorf-1 T05H10.4
bcl-7 cdl-1 F13A7.14 hmg-1.1 EEED8.15 Y69A2AR.28 tres-1 bet-2 htz-1 inx-3 smo-1 tag-294 spdl-1 mrg-1 capg-1 cdk-1 T05H4.11 ani-1 cht-1 atz-1 hel-1 lin-53 sam-4 psf-3 T26C12.3
C01G6.3 tba-1 fbxc-51 pig-1 cdc-25.2 F33H2.3 grp-1 cya-1 mei-1 rsp-6 hpl-2 C40A11.4 cic-1 hlh-14 inx-2 chdp-1 pen-2 F22B5.10 hmg-1.2 arf-1 lido-9 ceh-58 rtfo-1 F44F1.6 sex-1
set-10 jmjd-2 lin-54 ssna-1 ash-2 rnp-2 kle-2 efl-1 rnp-4 set-1 Y42H9AR.4 R11G1.7 C41D11.9 sto-1 ssup-72 top-2 mcm-7 tipn-1 sgo-1 ZK1053.4 skr-21 memb-1 crn-1 C02B10.4 nrd-1
jhdm-1 cdc-14 C39B5.2 cec-4 swsn-4 unc-59 ZK484.3 E02D9.1 swsn-6 cyb-1 bath-9 die-1 tsp-21 F54D5.5 elof-1 asd-1 bir-1 dnj-23 tost-1 rif-1.1 hlh-2 sys-1 C07D10.5 ced-4 Y82E9BR.17
lin-37 bub-3 pabp-2 attf-2 hda-3 F52D10.2 rpb-7 swan-1 swsn-2.2 C36B1.14 rfc-3 ceh-86 ham-3 brc-1 lsd-1 rsp-2 dpy-30 zen-4 let-418 pbrm-1 C04A11.2 hst-6 lsy-22 cyk-4 F48F7.6
bra-1 unc-37 dhhc-1 gfl-1 rsp-4 alg-2 nova-1 fbxc-40 baz-2 pola-1 orc-4 tam-1 pcn-1 aly-3 sms-2 F25H2.4 R09F10.3 lin-65 K05C4.7 mdt-18 hmg-11 ska-1 sdc-1 T24B8.3 ced-9
bud-31 pcmd-1 cdt-1 dsh-2 scc-1 arrd-1 ung-1 citk-1 hil-2 swsn-1 hrpa-1 erh-2 swsn-9 hil-3 cks-1 T23C6.4 his-24 hcp-6 his-72 top-1 K04G7.1 cdk-4 cec-8 ubc-3 T09B4.5
